Organism: Mus musculus
Source: miEAA, GO Annotations indirect mature

microRNAs (7):
mmu-miR-124-3p mmu-miR-136-5p mmu-miR-24-3p mmu-miR-509-5p mmu-miR-717 mmu-miR-758-3p mmu-miR-880-3p

microRNA set: protein alpha-1,2-demannosylation (GO:0036508)
